HHEX
Homo sapiens, miEAA, miRTarBase mature

microRNAs (2):
hsa-miR-130b-3p, hsa-miR-19b-3p
